microRNA set: LRRC34
Species: Homo sapiens
Database: miEAA, NPInter mature

microRNAs (9):
hsa-miR-93-3p, hsa-miR-499a-3p, hsa-miR-335-3p, hsa-miR-208a-3p, hsa-miR-140-3p, hsa-miR-136-3p, hsa-miR-208b-3p, hsa-miR-216a-3p, hsa-miR-494-3p
